Ganglioglioma
Homo sapiens, Enrichr library Rare Diseases AutoRIF Gene Lists

Set type: genes associated with a disease
Resource: https://amp.pharm.mssm.edu/geneshot/

Genes (219):
BCL2L1, NECTIN1, STAT5A, H3C2, AKT3, CCNA2, CD44, C3, ATRX, TG, FGG, HIF1A, NELL2, GK, MAP2, EIF4EBP1, PAX3, TP53, TNF, HDC, SOD2, SRD5A2, NF2, CDKN1A, PRSS1,
CCND1, FGFR1, MARCO, SV2A, GAB2, DONSON, PDGFRB, LGALS3, ATP1B2, MAL, PTCH1, EIF4E, MVP, H3-3A, KIAA1549, CA1, RPS6, APP, ALCAM, NES, PTER, ITCH, PRL, SMS, CRH,
TSC2, MYCN, C9orf72, SMARCB1, AIDA, PDGFB, TMEM106B, AKT1, ATM, NKX2-2, S100A1, BDNF, STRADA, TRAF2, AQP4, CASP9, MIP, BRAF, IDE, CA3, PTPN11, NF1, CXCR4, RAC1, CREBBP,
NANOG, DHFR, RHO, HP, CD68, VIP, MYB, IDH2, MAG, GFAP, PPP1CB, POLE, MYC, MSC, GSTP1, GAPDH, LDB2, BPI, DAO, RB1, IRAK2, PTEN, GABRA1, BECN1, PATZ1,
SNCA, ASL, ELAVL4, FAS, CA2, NOTCH1, TBC1D7, ROS1, EHMT1, PRKCA, CDK1, CA4, TOP2A, PINK1, CSPG4, SRI, C2, STAT3, IDH1, SHH, CORT, CHEK2, BACE2, CIC, TRPC1,
C6, PGP, PTGS2, TLE4, PIK3CA, RAF1, DMBT1, CD34, DAXX, MOK, PLA2G4C, TF, ELAVL3, TERT, MTOR, GLI2, QKI, POU5F1, FES, MKI67, FUBP1, FASLG, OLIG2, CCNB1, PDGFRA,
VHL, REN, RAG1, SLMAP, BAD, DAB1, GDA, BIRC5, EWSR1, STK11, ALK, CDKN2A, DCX, CDK5, COIL, TRAF6, PRKN, SLC44A1, TTPA, NSD1, CASP3, NTRK2, FOS, MAP1LC3B, BEND5,
SLC12A2, KRAS, NTRK1, PNOC, NBN, RHEB, LRP12, CDK4, NSF, AGA, GHRH, ABL2, TSC1, OSCAR, CD99, FAM131B, MYBL1, PARK7, TRIO, NXPH1, ICAM1, MAPT, PCNA, HIRA, EFS,
BCAS1, PDK1, BAX, FTCD, CAD, TGFB1, MGMT, CD1A, APOE, BACE1, EML4, EGFR, GABRR2, EPCAM, KY, FGFR2, CALB2, MIB1, MYBBP1A
